phosphatase
Homo sapiens, Harmonizome dataset Phosphosite Textmining Biological Term Annotations

Set type: biological term
Association: protein-biological term associations by occurrence of biological term in abstracts of publications describing phosphosite on protein
Measurement: association by text-mining

Genes (792):
ABCA4, ABL1, ACACA, ACACB, ACLY, ACP1, ACTN1, ADCY6, ADCY8, ADD1, ADD2, AGER, AGTR1, AGTR2, AHCYL1, AHR, AICDA, AKAP1, AKAP9, AKT1, AKT1S1, AKT2, ALDH1L1, ALDOA, ALDOB,
ANAPC1, ANKRD28, ANXA1, ANXA2, AP2M1, AP4E1, APPL1, AQP2, AR, ARHGAP35, ARPP21, ARRB1, ASS1, ATF1, ATF2, ATM, ATP1A1, ATP4A, ATP7A, ATP7B, ATR, ATXN1, AURKA, AURKB, AXIN1,
BAD, BAG6, BAK1, BAX, BCAR1, BCKDHA, BCKDHB, BCL10, BCL2, BCL2L1, BCL2L11, BCR, BEST1, BLM, BLVRA, BNC1, BRAF, BRCA1, BRIP1, BUB1B, C5AR1, CABP4, CACNA1C, CACNB2, CACNG2,
CALD1, CALM1, CAMK2A, CAMK2D, CAMK4, CAMKK1, CAMKK2, CARHSP1, CASP2, CASP8, CASP9, CASR, CAV1, CAV2, CBL, CCKAR, CCKBR, CCND3, CD19, CD22, CD247, CD300A, CD300LF, CD33, CD3G,
CD5, CDC25A, CDC25B, CDC25C, CDC27, CDC37, CDC73, CDCA2, CDCA8, CDH5, CDK1, CDK2, CDK4, CDK5, CDK6, CDK7, CDK9, CDKN1A, CDKN1B, CDX2, CEACAM1, CEBPA, CENPA, CEP250, CFL1,
CFTR, CHEK1, CHEK2, CHRNA7, CILK1, CKM, CLIC5, CNGA1, CNGB1, CNN1, CNN3, CNR2, COIL, CORO1A, CORO1B, COX4I1, COX5A, CPAP, CPEB1, CPLX2, CPT1A, CREB1, CRK, CRTC2, CSF1R,
CSF2RB, CSF3R, CSNK2A1, CSNK2A2, CSNK2B, CTDP1, CTLA4, CTNNB1, CTNND1, CTPS1, CTTN, CUX1, CYCS, DAB1, DAPK1, DAPK3, DBI, DCP1A, DCX, DDR1, DNER, DNM1, DNM1L, DNM2, DOCK6,
DOK2, DPYSL2, DPYSL3, DSTN, DUSP1, DUSP12, DUSP16, DUSP29, DUSP3, DUSP4, DUSP5, DUSP6, DUSP8, DUSP9, DYNC1I1, DZIP1, ECT2, EEF2, EFNB1, EGFR, EIF2AK2, EIF2AK3, EIF2B5, EIF2S1, EIF2S2,
EIF4B, EIF4EBP1, EIF6, ELF1, ELK1, EMD, ENPP2, EPHA2, EPHA4, EPHB2, EPM2A, EPOR, ERBB2, ERN1, ESPL1, ESR1, ETS1, ETS2, EYA3, EZH2, EZR, F11R, FABP3, FAS, FBXO43,
FCGR2B, FCRL3, FCRL4, FLT1, FLT3, FMR1, FOS, FOXM1, FOXO1, FOXO3, FOXO4, FOXP3, FRS2, FURIN, FXYD1, FYN, G6PC1, GAB1, GAB2, GABBR2, GABRB1, GABRB3, GABRG2, GAD1, GAP43,
GAREM1, GCM1, GFPT1, GHR, GIT1, GJA1, GJD2, GNB1, GNE, GOLGA2, GP1BA, GPHN, GPLD1, GPSM2, GRB10, GRB2, GRIA1, GRIA2, GRIA3, GRIA4, GRIN1, GRIN2A, GRIN2B, GRK6, GRM3,
GRM7, GSK3A, GSK3B, GUCY2EP, GYS1, H2AX, H3-3A, H3C1, HAND1, HCRTR1, HDAC3, HDAC4, HDAC5, HMGB1, HMGCR, HNRNPA1, HNRNPK, HOXA10, HSP90AA1, HSPB1, HSPB6, HTR1A, HTR2C, HTT, ICAM1,
IFIH1, IFNAR1, IGF1R, IKBKB, IKBKG, IL22RA1, IL4R, IL6ST, ILK, INPP5D, INPPL1, INSR, IQGAP1, IREB2, IRF1, IRF8, IRS1, IRS2, ISYNA1, ITGA3, ITGB1, ITGB3, ITGB4, ITPR1, JAK1,
JAK2, JUN, KALRN, KATNA1, KCNA2, KCNB1, KCND3, KCNE2, KCNH2, KCNIP3, KCNJ1, KCNJ2, KCNJ4, KCNK10, KCNK18, KCNK3, KCNMA1, KCNMB4, KCNN1, KCNN4, KCNQ4, KDR, KHDRBS1, KIR2DL1, KIRREL1,
KIT, KLRC1, KRT18, KRT19, KRT20, KRT8, KSR2, LAIR1, LASP1, LAT, LATS2, LCK, LEPR, LGALS3, LIFR, LIG3, LILRB2, LIMK1, LIMK2, LIPE, LMNA, LMTK1, LMTK2, LPIN1, LRP1,
LTA4H, LYN, MAGI1, MAP1LC3B, MAP2, MAP2K1, MAP2K2, MAP2K3, MAP2K4, MAP2K6, MAP3K1, MAP3K11, MAP3K20, MAP3K3, MAP3K5, MAP3K7, MAP3K8, MAP4, MAP4K3, MAPK1, MAPK10, MAPK12, MAPK14, MAPK15, MAPK3,
MAPK6, MAPK7, MAPK8, MAPK9, MAPKAPK2, MAPRE3, MAPT, MARCKS, MARK2, MAT1A, MCM2, MDM2, MDM4, MEF2D, MEFV, MELK, MET, MID1, MITF, MLXIPL, MME, MMP2, MOK, MORC2, MPIG6B,
MPZ, MSN, MST1R, MTHFR, MTMR2, MTOR, MYB, MYC, MYCL, MYH9, MYL12B, MYL9, MYLK, MYO6, NBN, NCAPD3, NCAPG, NCAPH, NCF1, NCOA3, NDC80, NDEL1, NDRG1, NDUFS4, NEDD9,
NEFM, NEK11, NEK2, NF2, NFASC, NFAT5, NFATC1, NFATC2, NFATC3, NFATC4, NFE2L2, NFKBIA, NFKBIB, NHERF1, NMT1, NOL3, NOS1, NOS2, NOS3, NPHS1, NR1H4, NR1I3, NR3C1, NR3C2, NR5A1,
NSF, NSFL1C, NTRK1, NTRK2, NUCLEOLIN, NUMA1, OPRM1, OPTN, P2RY2, PAH, PAK1, PAK2, PARD3, PARN, PARP1, PAWR, PDE3B, PDE4D, PDE5A, PDGFRA, PDGFRB, PDHA1, PDPK1, PECAM1, PELI1,
PENK, PER2, PFKFB2, PFKFB3, PFN1, PFN2, PGAM1, PGR, PGRMC1, PHB1, PHF8, PHLPP1, PI4KB, PIK3R1, PIK3R2, PILRA, PIN1, PINK1, PIP5K1B, PIP5K1C, PKD1, PKD2, PKMYT1, PKN1, PKN2,
PLA2G4A, PLCD1, PLCG1, PLCL1, PLD2, PLEC, PLG, PLIN1, PLK1, PLN, PNKP, POLR2A, PPARA, PPARG, PPARGC1A, PPM1A, PPM1B, PPM1G, PPM1J, PPP1CA, PPP1CC, PPP1R12A, PPP1R12B, PPP1R12C, PPP1R14A,
PPP1R14B, PPP1R14C, PPP1R14D, PPP1R16B, PPP1R17, PPP1R1A, PPP1R1B, PPP1R1C, PPP1R2, PPP1R2B, PPP1R3A, PPP1R3B, PPP1R3C, PPP1R3F, PPP1R8, PPP1R9A, PPP1R9B, PPP2CA, PPP2R5A, PPP2R5B, PPP2R5C, PPP2R5D, PPP3CA, PREX1, PRKAA1,
PRKAA2, PRKACA, PRKAR1A, PRKCA, PRKCB, PRKCD, PRKCE, PRKCH, PRKCZ, PRKD1, PRKDC, PRLR, PRM1, PRM2, PSEN1, PSMB4, PSMC5, PSTPIP1, PTEN, PTK2, PTK2B, PTMA, PTPN1, PTPN11, PTPN12,
PTPN18, PTPN2, PTPN22, PTPN3, PTPN5, PTPN6, PTPN7, PTPRA, PTPRB, PTPRC, PTPRE, PTPRG, PTPRH, PTPRJ, PTPRO, PTPRR, PTPRT, PVR, PXN, PYGB, PYGL, RAC1, RACK1, RAD17, RAD51,
RAF1, RALA, RANBP3, RAPGEF1, RB1, RBL2, RBM4, RBM5, RCAN1, RDX, RELA, RET, RGS19, RGS9, RHO, RHOA, RIGI, RIMS1, RIOK2, RMDN3, RNF2, ROCK2, ROS1, RPA2, RPS3,
RPS6, RPS6KA1, RPS6KA3, RPS6KB1, RRN3, RUNX2, RYR1, RYR2, SCN2A, SCNN1A, SDC4, SDCBP, SELP, SET, SF3B1, SGK1, SGO1, SH2B1, SH3BP2, SHC1, SIGLEC10, SIK1, SIRPA, SIRT2, SIT1,
SKAP2, SKP2, SLAMF1, SLC12A2, SLC12A3, SLC12A5, SLC14A2, SLC1A2, SLC23A2, SLC24A2, SLC4A1, SLC6A3, SLC6A4, SLC9A3, SMAD1, SMAD2, SMC1A, SMTNL1, SNAI1, SNAP25, SNCA, SNRNP70, SP1, SPHK1, SPI1,
SPP1, SPRED1, SPRED2, SPRY2, SPTAN1, SQSTM1, SRC, SRI, SSB, SSH1, SSH2, SSTR2, SSTR5, STAG2, STAT1, STAT2, STAT3, STAT4, STAT5A, STAT5B, STAT6, STK11, STK24, STK3, STK38L,
STK4, STMN1, STOML2, STX17, STXBP1, STXBP3, SULT4A1, SUN2, SYN1, SYNJ1, SYNJ2, SYTL1, TAB1, TACC3, TBC1D4, TEC, TEK, TERT, TFPI, TGM2, TH, THOC5, THRAP3, TLK1, TNK2,
TNNI3, TNNT2, TNS3, TOP1, TP53, TRAF2, TRIM28, TRIO, TRIP6, TRPC6, TRPV1, TRPV6, TSC2, TTN, TUBB, TUBB3, UBXN1, UBXN2B, UCP1, UNC5C, UNG, URI1, USP1, USP7, USP8,
VASP, VCP, VCPIP1, VIM, WAS, WASF1, WEE1, WWC1, XRCC5, XRCC6, YAP1, YWHAB, YY1, ZAP70, ZFHX3, ZFP36, ZIC2
